Organism: Mus musculus
Source: miEAA, NPInter mature

microRNAs (39):
mmu-miR-1192, mmu-miR-126a-5p, mmu-miR-141-3p, mmu-miR-1892, mmu-miR-1897-3p, mmu-miR-25-3p, mmu-miR-297a-3p, mmu-miR-297b-3p, mmu-miR-297c-3p, mmu-miR-302a-3p, mmu-miR-30a-3p, mmu-miR-30b-3p, mmu-miR-30c-2-3p, mmu-miR-30d-5p, mmu-miR-30e-3p, mmu-miR-32-5p, mmu-miR-323-3p, mmu-miR-335-3p, mmu-miR-3470a, mmu-miR-363-3p, mmu-miR-367-3p, mmu-miR-380-3p, mmu-miR-384-3p, mmu-miR-455-3p, mmu-miR-466a-3p,
mmu-miR-466b-3p, mmu-miR-466c-3p, mmu-miR-466d-3p, mmu-miR-466e-3p, mmu-miR-467g, mmu-miR-495-3p, mmu-miR-542-3p, mmu-miR-664-3p, mmu-miR-669m-3p, mmu-miR-760-3p, mmu-miR-7a-1-3p, mmu-miR-9-3p, mmu-miR-92a-3p, mmu-miR-92b-3p

microRNA set: Josd1
